Phenotype: Spermatocele
Species: Homo sapiens
Database: Human Phenotype Ontology gene annotations
Description: A cystic structure arising from the epididymis, rete testis or efferent ductuli. These structures are filled with spermatozoa containing fluid that may be milky. These cysts are usually outside the tunica vaginalis and, as with hydrocele, transluminate easily.
Identifier: HP:0033808
Parent terms: is a Abnormal epididymis morphology

Genes with this phenotype in their diseases (1):
- CLDN2 (claudin 2): azoospermia, obstructive, with nephrolithiasis (OMIM:301060, 3/3)
